# positive regulation of nitric oxide metabolic process (GO:1904407)

Organism: Homo sapiens
Source: miEAA, GO Annotations indirect mature

microRNAs (2):
- hsa-miR-192-5p
- hsa-miR-215-5p
